Gene list: chr6q16
Species: Homo sapiens
Database: MSigDB 2026.2.Hs, positional gene sets
Description: Ensembl 116 genes in cytogenetic band chr6q16
Exact source: Ensembl 116 human gene annotation on the GRCh38.p14 reference chromosomes only.

Members (60):
- LINC02531 (long independently transcribed non-coding RNA 2531)
- PNISR-AS1 (PNISR antisense RNA 1)
- GPR63 (G protein-coupled receptor 63)
- R3HDM2P2 (R3H domain containing 2 pseudogene 2)
- LIN28B-AS1 (LIN28B antisense RNA 1)
- MTCYBP36 (MT-CYB pseudogene 36)
- RN7SL797P (RNA, 7SL, cytoplasmic 797, pseudogene)
- ENSG00000300482
- NPM1P10 (nucleophosmin 1 pseudogene 10)
- HACE1 (HECT domain and ankyrin repeat containing E3 ubiquitin protein ligase 1)
- RNU4-70P (RNA, U4 small nuclear 70, pseudogene)
- PNISR (PNN interacting serine and arginine rich protein)
- ENSG00000202283
- TSTD3P (thiosulfate sulfurtransferase like domain containing 3, pseudogene)
- SIM1 (SIM bHLH transcription factor 1)
- NPM1P38 (nucleophosmin 1 pseudogene 38)
- FHL5 (four and a half LIM domains 5)
- PRDM13 (PR/SET domain 13)
- PRDX2P4 (peroxiredoxin 2 pseudogene 4)
- SIM1-AS1 (SIM1 antisense RNA 1)
- GRIK2 (glutamate ionotropic receptor kainate type subunit 2)
- LIN28B (lin-28 RNA binding posttranscriptional regulator B)
- MIR548AI (microRNA 548ai)
- ATF1P1 (activating transcription factor 1 pseudogene 1)
- BDH2P1 (3-hydroxybutyrate dehydrogenase 2, pseudogene 1)
- MANEA-DT (MANEA divergent transcript)
- CCNC (cyclin C)
- EPHA7 (EPH receptor A7)
- COPS5P1 (COP9 signalosome subunit 5 pseudogene 1)
- RN7SL509P (RNA, 7SL, cytoplasmic 509, pseudogene)
- CYCSP17 (CYCS pseudogene 17)
- POU3F2 (POU class 3 homeobox 2)
- ASCC3 (activating signal cointegrator 1 complex subunit 3)
- RPS7P8 (ribosomal protein S7 pseudogene 8)
- RNU6-897P (RNA, U6 small nuclear 897, pseudogene)
- UFL1-AS1 (UFL1 antisense RNA 1)
- ENSG00000304752
- U3
- KLHL32 (kelch like family member 32)
- USP45 (ubiquitin specific peptidase 45)
- ACTG1P18 (actin gamma 1 pseudogene 18)
- TYMSP1 (thymidylate synthetase pseudogene 1)
- FBXL4 (F-box and leucine rich repeat protein 4)
- MCHR2 (melanin concentrating hormone receptor 2)
- MIR2113HG (MIR2113 host gene)
- MANEA (mannosidase endo-alpha)
- MMS22L (MMS22 like, DNA repair protein)
- NDUFAF4 (NADH:ubiquinone oxidoreductase complex assembly factor 4)
- LNCPNKY (lncRNA POU3F2 adjacent neural key regulator)
- ARG2P1 (ARG2 pseudogene 1)
- EEF1GP6 (eukaryotic translation elongation factor 1 gamma pseudogene 6)
- FAXC (failed axon connections homolog, metaxin like GST domain containing)
- FUT9 (fucosyltransferase 9)
- KRT18P50 (keratin 18 pseudogene 50)
- UFL1 (UFM1 specific ligase 1)
- MIR2113 (microRNA 2113)
- COQ3 (coenzyme Q3, methyltransferase)
- MCHR2-AS1 (MCHR2 antisense RNA 1)
- EIF4EBP2P3 (eukaryotic translation initiation factor 4E binding protein 2 pseudogene 3)
- ENSG00000287616
